Organism: Rattus norvegicus
Source: Rat Genome Database disease ontology annotations
Evidence codes: ISO sequence orthology

Genes annotated directly (3):
- Cxcl10 (C-X-C motif chemokine ligand 10): ISO PMID:15956791
- Cxcl9 (C-X-C motif chemokine ligand 9): ISO PMID:15956791
- Ccl2 (C-C motif chemokine ligand 2): ISO PMID:11488333

Disease: Carrington Syndrome
Identifier: DOID:9003617
Synonyms: Carrington's Disease; Carrington's pulmonary eosinophilia; Chronic eosinophilic pneumonia (CEP); Chronic idiopathic eosinophilic pneumonia; Eosinophilic idiopathic chronic pneumopathy
Parent terms: is a syndrome; is a pulmonary eosinophilia
